Organism: Homo sapiens
Source: GenCC gene-disease validity submissions

Genes (1):
- SGMS2 (sphingomyelin synthase 2): moderate (autosomal dominant, Ambry Genetics); strong (autosomal dominant, Labcorp Genetics (formerly Invitae)) PMID:30779713 PMID:32028018; strong (autosomal dominant, PanelApp Australia) PMID:30779713 PMID:32028018

Disease: calvarial doughnut lesions-bone fragility syndrome
Identifier: MONDO:0007470
